PMC7026120-41420 2019 235 MOESM5 ESM.xlsx-up 1308-Unnamed 0
Homo sapiens, Enrichr library Rummagene signatures

Study: PMC7026120
Set type: gene sets mined from supplementary tables of open-access papers
Resource: https://rummagene.com/

Labelled up (1133):
ABCA3, ABCA8, ABHD15, ABHD17C, ABHD8, ABI3BP, ABTB3, ACHE, ACTR3B, ACVR1C, ADAM33, ADAMTS1, ADAMTS3, ADAMTSL3, ADAMTSL4, ADD2, ADGRB1, ADGRB2, ADGRE2, ADGRE5, ADGRL3, ADRA2A, ADRA2C, AGAP2, AKAP5,
AKR1B1, ALCAM, ALDH5A1, ALOX12B, ALOXE3, ALPL, ALS2CL, ALX4, AMPD3, ANKAR, ANKRD13B, ANKRD29, ANKRD31, ANKRD34B, ANKRD42, ANKS1B, ANKS6, ANO5, APOL1, APOL2, APOLD1, AQP6, ARAP2, ARFGAP3, ARHGAP26,
ARHGAP39, ARHGEF16, ARMC5, ARRDC3, ARRDC4, ARSA, ART3, ARX, ASAP3, ASB4, ASF1A, ATG9B, ATOSA, ATOSB, ATP12A, ATP6V0D2, ATP8A1, ATP8A2, AVPI1, B2M, B3GAT2, B4GALNT1, BACH2, BATF2, BCL2L1,
BDNF, BEND6, BEND7, BHLHE22, BIRC3, BMERB1, BMP2, BMP6, BMPER, BRAP, BST2, BTBD8, BTD, BTG1, C1R, C1S, C3, CA11, CA2, CABP1, CACHD1, CACNA1A, CACNA1C, CACNA2D4, CADPS,
CAMK2B, CAMSAP3, CARNMT1, CBLN2, CBLN3, CCDC126, CCDC184, CCDC24, CCDC69, CCDC71L, CCDC88B, CCDC88C, CCL18, CCL20, CCL3, CCL3L1, CCL3L3, CCNA1, CCNJ, CCPG1, CCT6B, CD1D, CD200, CD24, CD247,
CD274, CD36, CD55, CDC14A, CDC42EP2, CDH18, CDH19, CDH22, CDH24, CDHR1, CDK14, CDK5R2, CDR2L, CDX2, CEMIP, CEMIP2, CENPV, CEP126, CEP170, CES3, CFAP298, CFAP45, CFAP99, CFH, CFHR1,
CFHR2, CGA, CGB1, CGB2, CGB3, CGB5, CGB7, CGB8, CHGB, CHMP1B, CHRDL2, CHRM3, CHRM4, CHRNA3, CHRNA5, CHST7, CHSY3, CLCF1, CLDN1, CLGN, CLSTN2, CLU, CMPK2, CNBD2, CNST,
COBL, COL12A1, COL13A1, COL14A1, COL19A1, COL1A1, COL5A3, COL9A2, COQ10A, CORO2B, COXFA4L2, CPA4, CPE, CPNE5, CRABP1, CRABP2, CRACR2A, CRB2, CREG2, CREM, CRPPA, CRTAC1, CRYBA2, CRYM, CSGALNACT1,
CSNK1G1, CT45A1, CT45A10, CT45A2, CT45A3, CT45A5, CT45A6, CT45A7, CT45A8, CT45A9, CT55, CTCFL, CTLA4, CTNNA2, CTSS, CTXN1, CXCL1, CXCL10, CXCL11, CXCL2, CXCL3, CXXC4, CYFIP2, CYP1A1, CYP26A1,
CYP27B1, CYP4V2, CYS1, DACH1, DAGLB, DAPK2, DCBLD2, DCDC2, DCLK1, DECR1, DENND3, DENND6B, DEPTOR, DFFB, DHRS2, DIPK1A, DIPK2A, DKK1, DLG3, DLK2, DLL4, DLX6, DNAAF1, DNAAF3, DNAH7,
DNAJB4, DNAJC5G, DNER, DNM1, DNMBP, DOK6, DPEP2, DPH2, DPYS, DPYSL3, DTNA, DTWD2, DTX1, DTX4, DUSP1, DUSP16, DUSP6, DYNLT3, E2F5, EBF2, EBF3, ECEL1, EDEM3, EDIL3, EEA1,
EEF1AKMT4, EFNB2, EGLN1, EHD1, EHD3, ELL2, EME2, EMID1, EMILIN3, EML1, EML6, EN2, ENDOG, ENPP3, ENPP4, EOMES, EPB41L4B, EPDR1, EPHA4, EPHA6, EPHB6, EPHX4, EPOR, EPSTI1, ERAP1,
ERO1B, ESYT3, ETNPPL, EVA1C, EVPL, EVX2, EXOC3L1, F12, F8, FABP5, FABP5P3, FAM124A, FAM131C, FAM162A, FAM171A1, FAM171A2, FAM184A, FAM221A, FAM234B, FAM43B, FASTKD2, FAT4, FBN1, FBXO27, FBXO32,
FBXO6, FCHSD2, FCRLB, FDX1, FGD4, FGD5, FGD6, FGF9, FGFBP3, FGFR3, FGFR4, FHOD1, FIBCD1, FKBP11, FLT4, FNDC1, FNDC3A, FOLH1, FOLH1B, FOSB, FOSL2, FOXA1, FOXA3, FOXO1, FOXO4,
FRAS1, FUCA1, FUT8, FYB1, FZD4, FZD5, FZD8, GABBR2, GABPB2, GABRA5, GADL1, GAL3ST1, GALNT16, GBX1, GBX2, GCH1, GCLM, GCNT4, GDF11, GDF6, GDF7, GDPD1, GFI1, GFRA1, GGT1,
GGT2P, GGT3P, GGTLC1, GGTLC2, GGTLC3, GLB1L2, GLI1, GLIPR1, GLIPR1L2, GLIS3, GLRB, GNG11, GOLGA7B, GPC1, GPER1, GPLD1, GPM6A, GPR156, GPR160, GPR3, GPR37L1, GPT, GRAMD1B, GREM2, GRIK3,
GRIN1, GRIP1, GRIP2, GRM4, GRN, GSG1L, GUCY1A2, H1-2, H2AC25, H2AC4, H2AC8, H2BC13, H2BC18, H2BC26, H2BC5, H3C13, H3C14, H3C15, H3C2, HACL1, HAPLN2, HBEGF, HBQ1, HCN1, HEATR5A,
HEBP2, HECW2, HELT, HELZ2, HERC6, HEY1, HIC1, HINT3, HLX, HORMAD1, HOXA13, HOXD10, HOXD13, HOXD9, HS3ST3B1, HS6ST3, HSD11B2, HSD17B6, HSPA12B, HTR7, ICA1, IDH1, IER3, IFFO2, IFI27,
IFI27L1, IFI27L2, IFI35, IFI44, IFI44L, IFIH1, IFIT1, IFIT1B, IFIT2, IFIT3, IFITM1, IFITM2, IFITM3, IGDCC3, IGDCC4, IGFBP3, IGFBP4, IGFBP5, IGFL2, IGFL3, IGFL4, IGFN1, IGSF9, IKBKE, IKZF2,
IL11, IL12A, IL15RA, IL18R1, IL1B, IL24, IL27RA, IL33, IL36G, IL7, IL7R, INAFM2, INHA, INHBA, INPP1, INSM2, IQGAP2, IRAK2, IRF1, IRF5, ISG15, ISG20, ISLR, ISM1, ITGA1,
ITGA11, ITGA7, ITGB4, ITPR2, ITPRIP, IZUMO4, JADE3, JAG1, JAM2, JUNB, KAZALD1, KCNA2, KCNA7, KCNB1, KCNC3, KCND1, KCNH1, KCNH8, KCNJ11, KCNJ12, KCNJ18, KCNJ2, KCNK13, KCNN4, KCNQ3,
KCNT1, KCTD12, KDM7A, KICS2, KIF26A, KIF27, KIF5A, KIF6, KLF5, KLHDC8A, KRR1, KRT17, KRT23, KSR1, KYNU, LAMA3, LAMC2, LANCL3, LAP3, LAT2, LGALS3BP, LHB, LHX1, LHX9, LIAS,
LIF, LIN7A, LINGO1, LMO1, LMO2, LONRF3, LRP10, LRRC17, LRRC2, LRRC32, LRRC34, LRRC4, LRRC71, LRRN2, LSG1, LSR, LTBP2, LTBP4, LURAP1L, LY6G5C, LYPD6B, MAN2A1, MANSC4, MAP2, MAP3K15,
MAP3K5, MAP4K3, MAP6, MAP7, MAST1, MAST4, MATN4, MBNL3, MCOLN2, MCTP1, MDGA1, MECOM, MED12L, MEGF11, MEI4, MERTK, MESP1, MET, MFSD6, MICA, MICAL2, MICB, MIF4GD, MINAR1, MLC1,
MLKL, MLLT11, MMP1, MMP24, MMP9, MN1, MOB3B, MON1A, MRAS, MRGPRX2, MRGPRX3, MRGPRX4, MRM1, MRPL53, MRPS12, MSX1, MTF1, MTHFD2L, MTUS2, MUC1, MYLK4, MYO16, MYO18A, MYO1D, MYO5B,
MYO7A, MYORG, MYRF, N4BP2, NABP2, NALF2, NAMPT, NCEH1, NCOA1, NCOR2, NDNF, NDRG4, NEDD9, NEFL, NEGR1, NEK5, NELL1, NETO2, NEXN, NFASC, NFKB2, NFKBIZ, NGFR, NHERF1, NHS,
NIPAL2, NKAIN1, NKX2-1, NLRC5, NLRP1, NMB, NMI, NMRK1, NMT2, NMUR1, NOG, NOX4, NPBWR1, NPC1, NPPC, NPTXR, NR1D1, NR4A1, NR4A2, NR4A3, NR6A1, NRARP, NRG2, NRP1, NSMAF,
NTM, NTRK1, NTRK2, NTRK3, NTS, NTSR1, NUAK1, NUDT17, NXPH3, NYAP1, OAF, OAS1, OAS2, OAS3, OASL, OAZ3, OCA2, ODAD3, ODC1, OPRK1, OPRL1, OR2W3, OVOL2, PACC1, PAFAH2,
PAIP2B, PAPPA, PARP10, PARP12, PARP14, PARP16, PARP9, PATL2, PAX5, PBLD, PCCB, PCDHA4, PCDHA5, PCDHAC1, PCDHB10, PCDHB7, PCDHB9, PCOLCE, PCOLCE2, PCP4L1, PCSK5, PDE10A, PDE2A, PDE3A, PDE4D,
PDE5A, PDGFD, PDGFRA, PDGFRL, PDLIM3, PECAM1, PER1, PGM2L1, PHKA1, PHLDA1, PIERCE1, PIGL, PIK3IP1, PINLYP, PITX2, PKP3, PLA2G4C, PLAC1, PLAUR, PLCD3, PLCH1, PLD1, PLEKHA5, PLEKHA7, PLEKHG5,
PLK2, PLK3, PLPP6, PLSCR1, PLXDC2, PLXNA4, PMEPA1, PNMT, POC1B, POLR3A, POM121L2, POMC, POPDC1, POU2F2, PPIL6, PPM1H, PPM1J, PPM1L, PPOX, PPP1R9A, PRDM1, PRDM13, PRICKLE3, PRKAG2, PRKCQ,
PRKD3, PRKG1, PROX1, PRPH, PRRT3, PRSS16, PSD, PSD4, PSMB8, PSMB9, PSTK, PTGS2, PTHLH, PTP4A1, PTPN13, PTPRB, PTPRD, PTPRO, PTTG1, PTTG2, PTTG3P, PURG, PUS3, PWWP3B, QPCT,
RAB37, RAG1, RAI2, RANBP10, RANBP2, RAP1GAP, RAPGEF1, RASAL1, RASD1, RASGEF1C, RASGRF2, RASGRP1, RASGRP2, RASIP1, RASL11A, RASSF2, RBM47, RBP4, RBPJL, RDH10, RELB, RELN, RERG, RFPL1, RFPL2,
RFPL3, RFPL4A, RFPL4AL1, RGS2, RGS5, RHCG, RHOF, RHOU, RHOV, RIDA, RIGI, RILP, RIMBP3, RIMBP3B, RIMBP3C, RIMKLA, RIMS2, RIMS4, RMDN2, RNF123, RNLS, ROBO3, ROM1, ROPN1L, RPS6KA6,
RSAD1, RSAD2, RSPH3, RSPH4A, RTBDN, RTN1, RTP4, RUNX1T1, RUNX3, RUSC2, RYR1, RYR2, S100A13, S100A16, S100A2, SAMD11, SAMD15, SAMHD1, SAT1, SATB1, SCARA3, SCARA5, SCG2, SCN8A, SCN9A,
SDC2, SDCBP2, SDK2, SEC24A, SEMA3A, SEMA3D, SEMA3F, SEMA3G, SEMA4B, SEMA4G, SEMA5B, SEMA6A, SEMA6D, SERINC5, SERPINA1, SERPINB2, SERPINB8, SERPINE1, SERPINI1, SERTAD1, SFRP4, SFRP5, SGK1, SHB, SHH,
SHISA2, SIDT1, SIDT2, SIRPB1, SIRPG, SIRT5, SLAIN1, SLC16A2, SLC16A6, SLC17A5, SLC1A2, SLC22A17, SLC22A23, SLC24A4, SLC27A2, SLC29A3, SLC30A10, SLC30A3, SLC30A4, SLC31A1, SLC35C1, SLC35D3, SLC35F1, SLC39A8, SLC43A2,
SLC44A5, SLC48A1, SLC4A8, SLC4A9, SLC60A1, SLC7A11, SLC8A1, SLC9A5, SLCO3A1, SLCO4C1, SLCO5A1, SLFN5, SLIT1, SLIT2, SLITRK2, SLITRK5, SLU7, SMCO4, SMIM3, SMOX, SMPDL3A, SMPDL3B, SNCA, SNRPB2, SOCS2,
SORBS1, SORCS2, SORL1, SP110, SP140, SP140L, SP9, SPAG1, SPARC, SPATA2, SPATA6L, SPEF1, SPEF2, SPINK2, SPINT1, SPNS2, SPOCK1, SPOCK3, SPP1, SPR, SPRR2A, SPRR2B, SPRR2D, SPRR2E, SPRR2F,
SPRR2G, SPRY1, SPSB4, SPTB, SPTBN4, SRD5A3, SRXN1, ST3GAL6, ST8SIA4, ST8SIA6, STARD8, STC1, STEAP1, STEAP1B, STEAP2, STK26, STN1, STRA6, STUM, STX11, STX1A, STYXL1, SUGCT, SULF1, SUPV3L1,
SUSD4, SYT14, SYT5, SYT6, SYT7, SYTL3, TAFA2, TAFA3, TAFA5, TAP1, TARS3, TBC1D10C, TBC1D19, TBC1D2, TBKBP1, TCHH, TDRD5, TEC, TENM1, TEX13C, TEX9, TFEB, TFPI, TFPI2, TGFA,
TGFB1, TGIF1, TGM1, THBS2, THEM5, TIMP1, TLL2, TLN2, TLR3, TLR5, TM6SF1, TM7SF2, TMBIM1, TMC7, TMC8, TMEFF2, TMEM102, TMEM106A, TMEM132E, TMEM151B, TMEM158, TMEM178B, TMEM229A, TMEM233, TMEM255A,
TMEM255B, TNFAIP2, TNFAIP3, TNFRSF10A, TNFRSF10B, TNFRSF10C, TNFRSF10D, TNFRSF19, TNFRSF25, TNFSF13, TNNT1, TNS1, TOGARAM2, TOMM40L, TP53I11, TP53INP2, TPBGL, TRANK1, TRIM14, TRIM58, TRIM62, TRIM67, TRMT1, TRMT44, TRPM6,
TSLIG3C, TSPAN1, TSPAN12, TSPAN18, TSPAN33, TSSC4, TTC21A, TYSND1, TYW1, TYW1B, UBALD1, UBAP1L, UBE2L6, UNC13A, UNC5B, USH2A, USP18, USP41P, USP53, UST, UTP20, UTP25, VEGFC, VGF, VGLL3,
VPS37D, VSTM2B, WDR97, WFDC2, WIPF3, WIPI1, WNT1, WNT11, WNT16, WNT9A, WWC1, XAF1, XIRP1, YBEY, YRDC, ZBTB33, ZBTB45, ZBTB7B, ZC3H11A, ZC3H11B, ZDHHC22, ZFAND2A, ZHX1, ZNF219, ZNF319,
ZNF365, ZNF48, ZNF622, ZNF628, ZNF880, ZNHIT2, ZSWIM4, ZSWIM5
